GO term: positive regulation of intracellular mRNA localization
Species: Macaca mulatta
Database: Gene Ontology annotations
Description: Any process that activates or increases the frequency, rate or extent of intracellular mRNA localization.
Identifier: GO:1904582
Synonyms: positive regulation of establishment and maintenance of intracellular RNA localization; positive regulation of intracellular mRNA localisation; positive regulation of mRNA localization, intracellular; up regulation of establishment and maintenance of intracellular RNA localization; up regulation of intracellular mRNA localisation; up regulation of intracellular mRNA localization
Parent terms: is a positive regulation of biological process; is a regulation of intracellular mRNA localization
Regulates: positively regulates intracellular mRNA localization
Aspect: biological process
Evidence codes: IEA electronic annotation

Genes annotated directly (2):
- ZFP36L1 (ZFP36 ring finger protein like 1): involved in, IEA
- ZFP36 (ZFP36 ring finger protein): involved in, IEA
